Organism: Homo sapiens
Source: KEA3, Cheng.PPI library
Content: binding partners compiled by Cheng and colleagues

Interacting proteins (33):
ATM, DAP3, DCAF1, DCAF7, DDB1, EEF1A1P5, H2BC21, H3-4, HDAC1, HSP90AA1, HSPA1A, HSPA5, HSPA6, HSPA8, KATNA1, MDM2, PDHB, RAD54B, RBMXL2, RPA1, RPL18, RPL4, RPL7, RPL7A, RPLP0,
RPS2, SIAH2, SLC25A3, SSBP2, TUBA1C, TUBA3C, UBR5, XPNPEP3

Kinase: DYRK2 (dual specificity tyrosine phosphorylation regulated kinase 2)
